GO term: endodermal digestive tract morphogenesis
Species: Sus scrofa
Database: Gene Ontology annotations
Description: The process in which the anatomical structures of the endodermal digestive tract are generated and organized. The endodermal digestive tract includes those portions of the digestive tract that are derived from endoderm.
Identifier: GO:0061031
Parent terms: is a digestive tract morphogenesis
Aspect: biological process
Evidence codes: IEA electronic annotation; ISS sequence or structural similarity

Genes annotated directly (2):
- ID2 (inhibitor of DNA binding 2): involved in, ISS; IEA
- SOX17 (SRY-box transcription factor 17): involved in, IEA
